# ING4 (inhibitor of growth family member 4)

Organism: Homo sapiens
Source: RegNetwork

Targets (19):
- SPP1 (secreted phosphoprotein 1)
- CDKN1A (cyclin dependent kinase inhibitor 1A)
- EP300 (EP300 lysine acetyltransferase)
- RELA (RELA proto-oncogene, NF-kB subunit)
- ANGPT1 (angiopoietin 1)
- CDKN1B (cyclin dependent kinase inhibitor 1B)
- TP53 (tumor protein p53)
- BCL2 (BCL2 apoptosis regulator)
- ARL6IP5 (ARF like GTPase 6 interacting protein 5)
- EGLN1 (egl-9 family hypoxia inducible factor 1)
- NGF (nerve growth factor)
- NTRK1 (neurotrophic receptor tyrosine kinase 1)
- BAX (BCL2 associated X, apoptosis regulator)
- CCND1 (cyclin D1)
- KAT7 (lysine acetyltransferase 7)
- SKP2 (S-phase kinase associated protein 2)
- CASP3 (caspase 3)
- CXCL8 (C-X-C motif chemokine ligand 8)
- PTGS2 (prostaglandin-endoperoxide synthase 2)
